microRNA set: SNRPD3
Species: Homo sapiens
Database: miEAA, NPInter mature

microRNAs (50):
hsa-miR-302a-3p, hsa-miR-616-3p, hsa-miR-500a-3p, hsa-miR-4770, hsa-miR-892c-3p, hsa-miR-21-3p, hsa-miR-2355-5p, hsa-miR-548d-3p, hsa-miR-212-5p, hsa-miR-143-3p, hsa-miR-452-3p, hsa-miR-31-5p, hsa-miR-27b-3p, hsa-miR-320b, hsa-miR-29b-2-5p, hsa-miR-551b-5p, hsa-miR-363-3p, hsa-miR-4676-3p, hsa-miR-200c-3p, hsa-miR-502-5p, hsa-miR-4311, hsa-miR-590-3p, hsa-miR-320d, hsa-miR-607, hsa-miR-501-3p,
hsa-miR-429, hsa-miR-589-3p, hsa-miR-570-3p, hsa-miR-361-3p, hsa-miR-32-3p, hsa-miR-5688, hsa-miR-670-3p, hsa-miR-331-3p, hsa-miR-373-3p, hsa-miR-4429, hsa-miR-19a-3p, hsa-miR-371a-3p, hsa-miR-495-3p, hsa-miR-29c-3p, hsa-miR-431-5p, hsa-miR-6088, hsa-miR-548k, hsa-miR-1915-3p, hsa-miR-193b-3p, hsa-miR-320c, hsa-miR-186-3p, hsa-miR-200b-5p, hsa-miR-4282, hsa-miR-330-3p, hsa-miR-551a
